Gene list: microtubule organizing center part (GO:0044450)
Species: Drosophila melanogaster
Database: FlyEnrichr library GO Cellular Component 2018
Set type: genes annotated to a Gene Ontology cellular component

Genes (40):
ana1, ana2, ana3, asl, BBS4, Cam, Cby, Cep135, Cep97, CG45105, CG7131, CG9286, Cnb, cnn, Cp110, Cp190, ctp, dila, fzr, gammaTub23C, IFT52, jub, kat-60L1, Kat60, kat80,
mts, Nin, nompB, Plp, polo, Pp2A-29B, Rcd4, Rcd6, SAK, Sas-4, Sas-6, spd-2, tacc, unc, Zmynd10
